X-linked deafness 4
Xenopus tropicalis, Alliance of Genome Resources disease annotations

An X-linked nonsyndromic deafness characterized by progressive hearing loss with postlingual onset and earlier onset in males compared to females that has material basis in mutation in the SMPX gene on chromosome Xp22.12.

Identifier: DOID:0111735
Synonyms: Deafness, Nonsyndromic Sensorineural Progressive 6; DFN6; DFNX4; HEARING LOSS, X-LINKED 4; progressive X-linked deafness 6
Parent terms: is a X-linked nonsyndromic deafness
Evidence codes: IEA electronic annotation

Associated genes (1):
- smpx (small muscle protein X-linked): implicated via orthology, IEA based on SMPX (Hsa), Smpx (Mmu)
